# hsa-miR-548n

Organism: Homo sapiens
Source: DIANA-TarBase v9

Targets supported by Chimeric fragments (1):
- RAB7A (RAB7A, member RAS oncogene family)

Targets supported by HITS-CLIP (2):
EDNRA EPHA7

Targets supported by PAR-CLIP (15):
ADNP GPR137B HIF1A HMGB2 INSM1 LSM14A MYLIP PUM1 SAR1A SLC38A2 SMG1 SON TBL1XR1 TEX15 TNRC6B
